ep3
Homo sapiens, Harmonizome dataset GeneRIF Biological Term Annotations

Set type: biological term
Association: gene-biological term associations from literature-supported statements describing functions of genes
Measurement: association by literature curation

Genes (20):
AKT1, AR, CAMP, EGF, FLT1, IL1B, IL6, MMP9, NFKB1, PLCG1, PTGDR, PTGER1, PTGER2, PTGER3, PTGER4, PTGER4P3, PTGS2, SP1, TBXA2R, VEGFA
